Organism: Homo sapiens
Source: miEAA, miRPathDB Reactome mature

microRNAs (19):
- hsa-miR-126-3p
- hsa-miR-23b-3p
- hsa-miR-223-3p
- hsa-miR-541-5p
- hsa-miR-1255a
- hsa-miR-302d-5p
- hsa-miR-29b-3p
- hsa-miR-302b-5p
- hsa-miR-429
- hsa-miR-200b-3p
- hsa-miR-7853-5p
- hsa-miR-143-3p
- hsa-miR-218-1-3p
- hsa-miR-4632-3p
- hsa-miR-487b-3p
- hsa-miR-105-5p
- hsa-miR-1255b-5p
- hsa-miR-29a-3p
- hsa-let-7a-5p

microRNA set: Signaling by PDGF
